Organism: Caenorhabditis elegans
Source: Alliance of Genome Resources curated wild-type expression

Genes expressed here (5):
- rig-6 (Contactin rig-6): (Nematoda Life Stage, in situ reporter) PMID:23123963
- gar-3 (Muscarinic acetylcholine receptor gar-3): (Nematoda Life Stage, in situ reporter) PMID:17287516
- unc-7 (Innexin;Innexin unc-7): (Nematoda Life Stage, in situ reporter) PMID:26156999
- unc-103 (Cyclic nucleotide-binding domain-containing protein;Potassium voltage-gated channel unc-103): (Nematoda Life Stage, in situ reporter) PMID:16399684
- cysl-1 (Cysteine synthase 1): (Nematoda Life Stage, in situ reporter) PMID:22405203

Structure: PCAR
Sensory neuron of postcloacal sensilla in male
Identifier: WBbt:0004407
Parent terms: is a PCA; part of cloacal ganglion; part of postcloacal sensillum right
